# pyrimidine nucleobase transport (GO:0015855)

Organism: Homo sapiens
Source: miEAA, GO Annotations indirect mature

microRNAs (86):
- hsa-miR-4802-3p
- hsa-miR-3663-5p
- hsa-miR-5683
- hsa-miR-519d-3p
- hsa-miR-3130-3p
- hsa-miR-6849-3p
- hsa-miR-432-3p
- hsa-miR-106a-5p
- hsa-miR-372-5p
- hsa-miR-3133
- hsa-miR-4793-3p
- hsa-miR-4470
- hsa-miR-371a-5p
- hsa-miR-302b-3p
- hsa-miR-4506
- hsa-miR-520c-3p
- hsa-miR-1244
- hsa-miR-520g-3p
- hsa-miR-106b-5p
- hsa-miR-5589-5p
- hsa-miR-302d-3p
- hsa-miR-421
- hsa-miR-520a-3p
- hsa-miR-548ap-3p
- hsa-miR-520h
- hsa-miR-93-5p
- hsa-miR-378a-5p
- hsa-miR-490-5p
- hsa-miR-1245b-3p
- hsa-miR-26b-5p
- hsa-miR-5047
- hsa-miR-526b-3p
- hsa-miR-5089-5p
- hsa-miR-6790-3p
- hsa-miR-4801
- hsa-miR-4731-3p
- hsa-miR-616-5p
- hsa-miR-107
- hsa-miR-6506-5p
- hsa-miR-7156-3p
- hsa-miR-302e
- hsa-miR-302c-3p
- hsa-miR-17-5p
- hsa-miR-103a-3p
- hsa-miR-4731-5p
- hsa-miR-6516-5p
- hsa-miR-3682-5p
- hsa-miR-6807-5p
- hsa-miR-4253
- hsa-miR-619-5p
- hsa-miR-371b-5p
- hsa-miR-1301-3p
- hsa-miR-520e-3p
- hsa-miR-544a
- hsa-miR-302a-3p
- hsa-miR-1193
- hsa-miR-6821-3p
- hsa-miR-433-3p
- hsa-miR-6131
- hsa-miR-186-5p
- hsa-miR-520b-3p
- hsa-miR-512-3p
- hsa-miR-3194-5p
- hsa-miR-6843-3p
- hsa-miR-767-5p
- hsa-miR-4709-5p
- hsa-miR-4275
- hsa-miR-20a-5p
- hsa-miR-1261
- hsa-miR-1225-5p
- hsa-miR-4789-5p
- hsa-miR-5197-5p
- hsa-miR-372-3p
- hsa-miR-497-3p
- hsa-miR-373-5p
- hsa-miR-520d-3p
- hsa-miR-1224-3p
- hsa-miR-548aa
- hsa-miR-6862-5p
- hsa-miR-373-3p
- hsa-miR-548t-3p
- hsa-miR-4703-3p
- hsa-miR-6848-3p
- hsa-miR-20b-5p
- hsa-miR-640
- hsa-miR-4790-3p
